GO Biological Process Annotations 2015
Organism: Homo sapiens
Source: Harmonizome

## synaptic transmission involved in micturition
The process of communication from a neuron to a smooth muscle in the bladder that contributes to the expulsion of urine from the body. (Gene Ontology, GO_0060084)
Genes: CHRNA3, CHRNB2, CHRNB4

## box c/d snorna 3'-end processing
Any process involved in forming the mature 3' end of a box C/D snoRNA molecule. (Gene Ontology, GO_0000494)
Genes: FBL

## regulation of atp biosynthetic process
Any process that modulates the frequency, rate or extent of ATP biosynthetic process. (Gene Ontology, GO_2001169)
Genes: FLCN, PID1, PINK1, PPARGC1A

## glutamate catabolic process to 2-oxoglutarate
The chemical reactions and pathways resulting in the breakdown of glutamate into other compounds, including 2-oxoglutarate. (Gene Ontology, GO_0019551)
Genes: GOT1, GOT2

## mammary duct terminal end bud growth
The morphogenetic growth of the large, club-shaped terminal end of a mammary gland duct during prepubertal growth and during puberty. (Gene Ontology, GO_0060763)
Genes: CCL11, CSF1, ROBO1, SLC12A2, SLIT2

## negative regulation of tooth mineralization
Any process that stops, prevents, or reduces the frequency, rate or extent of tooth mineralization, the deposition of calcium salts in tooth structures. (Gene Ontology, GO_0070171)
Genes: ASPN, BCOR

## hypochlorous acid metabolic process
The chemical reactions and pathways involving hypochlorous acid. (Gene Ontology, GO_0002148)
Genes: MPO

## negative regulation of integrin-mediated signaling pathway
Any process that stops, prevents or reduces the frequency, rate or extent of integrin-mediated signaling pathway. (Gene Ontology, GO_2001045)
Genes: CTNNA1, PHACTR4

## calcium ion export from cell
The directed movement of calcium ions out of a cell. (Gene Ontology, GO_1990034)
Genes: SLC35G1, SLC8A3

## rna import into mitochondrion
The directed movement of RNA from the cytoplasm into a mitochondrion. (Gene Ontology, GO_0035927)
Genes: MRPL18, PNPT1, TST

## negative regulation of granulocyte chemotaxis
Any process that decreases the rate, frequency or extent of granulocyte chemotaxis. Granulocyte chemotaxis is the movement of a granulocyte in response to an external stimulus. (Gene Ontology, GO_0071623)
Genes: C5AR2, SLIT2

## nucleotide-excision repair, dna damage recognition
The identification of lesions in DNA, such as pyrimidine-dimers, intrastrand cross-links, and bulky adducts. The wide range of substrate specificity suggests the repair complex recognizes distortions in the DNA helix. (Gene Ontology, GO_0000715)
Genes: RAD23B, XPC

## rrna 2'-o-methylation
The addition of a methyl group to the 2'-oxygen atom of a nucleotide residue in an rRNA molecule during ribosome biogenesis. (Gene Ontology, GO_0000451)
Genes: FTSJ3

## regulation of melanin biosynthetic process
Any process that alters the frequency, rate or extent of the chemical reactions and pathways resulting in the formation of melanin. (Gene Ontology, GO_0048021)
Genes: CDH3, RAPGEF2, SLC24A5, TYRP1, ZEB2

## box h/aca snorna processing
Any process involved in the conversion of a primary box H/ACA type small nucleolar RNA (snoRNA) transcript into a mature box H/ACA snoRNA. (Gene Ontology, GO_0034964)
Genes: DKC1

## negative regulation of beta-amyloid clearance
Any process that stops, prevents or reduces the frequency, rate or extent of beta-amyloid clearance. (Gene Ontology, GO_1900222)
Genes: LRPAP1, MYOCD, SRF

## regulation of arginine metabolic process
Any process that modulates the frequency, rate or extent of the chemical reactions and pathways involving arginine, 2-amino-5-(carbamimidamido)pentanoic acid. (Gene Ontology, GO_0000821)
Genes: ATP2B4

## smooth muscle cell-matrix adhesion
The binding of a smooth muscle cell to the extracellular matrix via adhesion molecules. (Gene Ontology, GO_0061302)
Genes: DDR1, VTN

## negative regulation of oxidative phosphorylation
Any process that decreases the frequency, rate or extent of the chemical reactions and pathways resulting in the phosphorylation of ADP to ATP that accompanies the oxidation of a metabolite through the operation of the respiratory chain. Oxidation of compounds establishes a proton gradient across the membrane, providing the energy for ATP synthesis. (Gene Ontology, GO_0090324)
Genes: DNAJC15, MLXIPL, PPIF, SNCA

## actomyosin contractile ring organization
A process which results in the assembly, arrangement of constituent parts, or disassembly of an actomyosin contractile ring. (Gene Ontology, GO_0044837)
Genes: RACGAP1

## stomach neuroendocrine cell differentiation
The process in which a relatively unspecialized cell acquires specialized features of a neuroendocrine cell of the stomach epithelium. (Gene Ontology, GO_0061102)
Genes: ASCL1

## regulation of trail production
Any process that modulates the frequency, rate, or extent of TRAIL production. (Gene Ontology, GO_0032679)
Genes: HLA-E, TNFRSF8

## contractile actin filament bundle assembly
Assembly of actin filament bundles in which the filaments are loosely packed (approximately 30-60 nm apart) and arranged with opposing polarities; the loose packing allows myosin (usually myosin-II) to enter the bundle. (Gene Ontology, GO_0030038)
Genes: SRF

## regulation of ceramide biosynthetic process
Any process that modulates the frequency, rate or extent of a ceramide biosynthetic process. (Gene Ontology, GO_2000303)
Genes: CCN1, PLA2G6, PRKAA1, PRKCD, SAMD8

## negative regulation of centriole elongation
Any process that stops, prevents or reduces the frequency, rate or extent of centriole elongation. (Gene Ontology, GO_1903723)
Genes: CHMP2A

## regulation of interleukin-10 biosynthetic process
Any process that modulates the frequency, rate or extent of the chemical reactions and pathways resulting in the formation of interleukin-10. (Gene Ontology, GO_0045074)
Genes: BCL3, IRF4, TRIB2

## acetylcholine biosynthetic process
The chemical reactions and pathways resulting in the formation of acetylcholine, the acetic acid ester of the organic base choline. (Gene Ontology, GO_0008292)
Genes: SLC44A4, SLC5A7

## negative regulation of fasl biosynthetic process
Any process that stops, prevents, or reduces the frequency, rate or extent of the chemical reactions and pathways resulting in the formation of FasL. (Gene Ontology, GO_0045221)
Genes: JAK3

## saturated monocarboxylic acid metabolic process
The chemical reactions and pathways involving saturated monocarboxylic acids, any organic acid containing one carboxyl (COOH) group or anion (COO-) and fully saturated C-C bonds. (Gene Ontology, GO_0032788)
Genes: ACOT4

## histone h3-t3 phosphorylation
The modification of histone H3 by the addition of an phosphate group to a threonine residue at position 3 of the histone. (Gene Ontology, GO_0072355)
Genes: HASPIN, VRK1

